Disease: spinocerebellar ataxia 29
Species: Mus musculus
Database: Alliance of Genome Resources disease annotations
Description: An autosomal dominant cerebellar ataxia that is characterized by progressive ataxia, intellectual disability, dysarthria and ophthalmoplegia, and has material basis in mutation in the ITPR1 gene.
Identifier: DOID:0050978
Synonyms: ACV; aplasia of cerebellar vermis; CEREBELLAR ATAXIA, CONGENITAL NONPROGRESSIVE, AUTOSOMAL DOMINANT; cerebellar ataxia, early-onset, nonprogressive; cerebellar vermis aplasia; CNPCA
Parent terms: is a autosomal dominant cerebellar ataxia
Evidence codes: IEA electronic annotation

Associated genes (1):
- Itpr1 (inositol 1,4,5-trisphosphate receptor 1): implicated via orthology, IEA based on ITPR1 (Hsa)
